# CDKN1B

Organism: Homo sapiens
Source: miEAA, miRTarBase mature

microRNAs (145):
- hsa-let-7a-3p
- hsa-let-7b-3p
- hsa-let-7b-5p
- hsa-let-7f-1-3p
- hsa-let-7f-2-3p
- hsa-miR-1185-1-3p
- hsa-miR-1185-2-3p
- hsa-miR-1185-5p
- hsa-miR-122b-5p
- hsa-miR-1260b
- hsa-miR-1265
- hsa-miR-1267
- hsa-miR-1288-5p
- hsa-miR-1303
- hsa-miR-1343-5p
- hsa-miR-142-3p
- hsa-miR-148a-3p
- hsa-miR-148a-5p
- hsa-miR-148b-3p
- hsa-miR-149-3p
- hsa-miR-152-3p
- hsa-miR-153-3p
- hsa-miR-155-5p
- hsa-miR-181a-5p
- hsa-miR-182-5p
- hsa-miR-1827
- hsa-miR-186-3p
- hsa-miR-187-5p
- hsa-miR-1909-5p
- hsa-miR-190a-5p
- hsa-miR-1910-3p
- hsa-miR-192-5p
- hsa-miR-194-5p
- hsa-miR-196a-5p
- hsa-miR-196b-5p
- hsa-miR-200b-3p
- hsa-miR-200c-3p
- hsa-miR-203a-5p
- hsa-miR-218-5p
- hsa-miR-219b-5p
- hsa-miR-221-3p
- hsa-miR-221-5p
- hsa-miR-222-3p
- hsa-miR-2355-5p
- hsa-miR-24-3p
- hsa-miR-302c-3p
- hsa-miR-302f
- hsa-miR-30a-3p
- hsa-miR-30d-3p
- hsa-miR-30e-3p
- hsa-miR-3140-3p
- hsa-miR-3147
- hsa-miR-3148
- hsa-miR-3150a-3p
- hsa-miR-3175
- hsa-miR-323a-3p
- hsa-miR-329-5p
- hsa-miR-335-3p
- hsa-miR-33b-3p
- hsa-miR-34a-5p
- hsa-miR-34c-5p
- hsa-miR-3605-5p
- hsa-miR-3616-3p
- hsa-miR-3658
- hsa-miR-367-5p
- hsa-miR-3679-5p
- hsa-miR-3912-5p
- hsa-miR-4255
- hsa-miR-4276
- hsa-miR-4282
- hsa-miR-4287
- hsa-miR-429
- hsa-miR-4436b-3p
- hsa-miR-4463
- hsa-miR-4464
- hsa-miR-448
- hsa-miR-449a
- hsa-miR-449b-5p
- hsa-miR-452-5p
- hsa-miR-455-5p
- hsa-miR-4632-5p
- hsa-miR-4652-3p
- hsa-miR-4667-5p
- hsa-miR-4672
- hsa-miR-4676-3p
- hsa-miR-4685-3p
- hsa-miR-4700-3p
- hsa-miR-4700-5p
- hsa-miR-4728-5p
- hsa-miR-4729
- hsa-miR-4742-5p
- hsa-miR-4743-3p
- hsa-miR-4748
- hsa-miR-4789-5p
- hsa-miR-5088-3p
- hsa-miR-515-3p
- hsa-miR-5191
- hsa-miR-519e-3p
- hsa-miR-520f-3p
- hsa-miR-548ac
- hsa-miR-548ae-3p
- hsa-miR-548ag
- hsa-miR-548ah-3p
- hsa-miR-548ai
- hsa-miR-548aj-3p
- hsa-miR-548am-3p
- hsa-miR-548aq-3p
- hsa-miR-548ba
- hsa-miR-548bb-3p
- hsa-miR-548d-3p
- hsa-miR-548h-3p
- hsa-miR-548j-3p
- hsa-miR-548m
- hsa-miR-548v
- hsa-miR-548x-3p
- hsa-miR-548z
- hsa-miR-5581-3p
- hsa-miR-561-3p
- hsa-miR-5694
- hsa-miR-5696
- hsa-miR-570-5p
- hsa-miR-5701
- hsa-miR-590-3p
- hsa-miR-651-3p
- hsa-miR-6511a-5p
- hsa-miR-6734-3p
- hsa-miR-6735-5p
- hsa-miR-6763-5p
- hsa-miR-6768-5p
- hsa-miR-6785-5p
- hsa-miR-6793-3p
- hsa-miR-6825-5p
- hsa-miR-6866-5p
- hsa-miR-6879-5p
- hsa-miR-6883-5p
- hsa-miR-7151-5p
- hsa-miR-7843-5p
- hsa-miR-7852-3p
- hsa-miR-8060
- hsa-miR-8089
- hsa-miR-877-5p
- hsa-miR-892c-3p
- hsa-miR-939-5p
- hsa-miR-98-3p
- hsa-miR-98-5p
